MP:0002211 abnormal primary sex determination
Mus musculus, Enrichr library MGI Mammalian Phenotype 2017

Set type: genes associated with a phenotype

Genes (10):
Cbx2, Cyp19a1, Emx2, Gata4, Lhx9, Map3k4, Nr0b1, Nr5a1, Sox9, Sry
